microRNA set: SLC30A3
Species: Homo sapiens
Database: miEAA, NPInter mature

microRNAs (17):
- hsa-miR-185-3p
- hsa-miR-29c-3p
- hsa-miR-432-3p
- hsa-miR-490-3p
- hsa-miR-3065-3p
- hsa-miR-4306
- hsa-miR-362-3p
- hsa-miR-501-3p
- hsa-miR-1972
- hsa-miR-376b-3p
- hsa-miR-502-5p
- hsa-miR-449b-3p
- hsa-miR-29b-2-5p
- hsa-miR-494-3p
- hsa-miR-376a-3p
- hsa-miR-1255a
- hsa-miR-29a-3p
